Organism: Homo sapiens
Source: Human Phenotype Ontology gene annotations

Genes with this phenotype in their diseases (28):
- RAD54B (RAD54 homolog B): colorectal cancer (OMIM:114500)
- AXIN2 (axin 2): colorectal cancer (OMIM:114500)
- PDGFRL (platelet derived growth factor receptor like): colorectal cancer (OMIM:114500)
- AKT1 (AKT serine/threonine kinase 1): colorectal cancer (OMIM:114500)
- BAX (BCL2 associated X, apoptosis regulator): colorectal cancer (OMIM:114500)
- FH (fumarate hydratase): hereditary leiomyomatosis and renal cell cancer (OMIM:150800); Hereditary leiomyomatosis and renal cell cancer (ORPHA:523, occasional)
- DCC (DCC netrin 1 receptor): colorectal cancer (OMIM:114500)
- BUB1B (BUB1 mitotic checkpoint serine/threonine kinase B): colorectal cancer (OMIM:114500)
- PTPRJ (protein tyrosine phosphatase receptor type J): colorectal cancer (OMIM:114500)
- DLC1 (DLC1 Rho GTPase activating protein): colorectal cancer (OMIM:114500)
- CCND1 (cyclin D1): colorectal cancer (OMIM:114500)
- TLR2 (toll like receptor 2): colorectal cancer (OMIM:114500)
- SRC (SRC proto-oncogene, non-receptor tyrosine kinase): colorectal cancer (OMIM:114500)
- MLH3 (mutL homolog 3): colorectal cancer (OMIM:114500)
- PTPN12 (protein tyrosine phosphatase non-receptor type 12): colorectal cancer (OMIM:114500)
- NRAS (NRAS proto-oncogene, GTPase): colorectal cancer (OMIM:114500)
- PLA2G2A (phospholipase A2 group IIA): colorectal cancer (OMIM:114500)
- EP300 (EP300 lysine acetyltransferase): colorectal cancer (OMIM:114500)
- PIK3CA (phosphatidylinositol-4,5-bisphosphate 3-kinase catalytic subunit alpha): colorectal cancer (OMIM:114500)
- BUB1 (BUB1 mitotic checkpoint serine/threonine kinase): colorectal cancer (OMIM:114500)
- CTNNB1 (catenin beta 1): colorectal cancer (OMIM:114500)
- TP53 (tumor protein p53): colorectal cancer (OMIM:114500)
- MCC (MCC regulator of Wnt signaling pathway): colorectal cancer (OMIM:114500)
- AURKA (aurora kinase A): colorectal cancer (OMIM:114500)
- FLCN (folliculin): colorectal cancer (OMIM:114500)
- APC (APC regulator of Wnt signaling pathway): colorectal cancer (OMIM:114500)
- BRAF (B-Raf proto-oncogene, serine/threonine kinase): colorectal cancer (OMIM:114500)
- FGFR3 (fibroblast growth factor receptor 3): colorectal cancer (OMIM:114500)

Phenotype: Uterine leiomyosarcoma
The presence of a leiomyosarcoma of the uterus.
Identifier: HP:0002891
Parent terms: is a Uterine neoplasm; is a Leiomyosarcoma
